GO term: negative regulation of conjugation with cellular fusion
Species: Candidozyma auris
Database: Gene Ontology annotations
Description: Any process that decreases the rate or frequency of conjugation with cellular fusion.
Identifier: GO:0031138
Synonyms: down regulation of conjugation with cellular fusion; down-regulation of conjugation with cellular fusion; downregulation of conjugation with cellular fusion
Parent terms: is a regulation of conjugation with cellular fusion; is a negative regulation of reproductive process
Regulates: negatively regulates conjugation with cellular fusion
Aspect: biological process
Evidence codes: IEA electronic annotation

Genes annotated directly: acts upstream of or within, IEA (16):
B9J08_001077, B9J08_005567, GCN5, GPA2, B9J08_000141, B9J08_002792, B9J08_001138, TPK2, CYR1, B9J08_005367, B9J08_000729, B9J08_002497, B9J08_004369, B9J08_001890, B9J08_002322, B9J08_003592
